Phenotype: dead whole organism
Species: Xenopus tropicalis
Database: Xenbase phenotype annotations
Description: Abnormal(ly) dead of whole organism (Temporary definition).
Identifier: XPO:0115505

Genes whose perturbation gives this phenotype (2):
- ctnnd1 (catenin delta 1): CRISPR PMID:32196547
- tyr (tyrosinase): CRISPR PMID:26546975
